# cytoplasmic side of endosome membrane

Organism: Dictyostelium discoideum
Source: Gene Ontology annotations
Aspect: cellular component
Evidence codes: IDA direct assay

The leaflet of the endosome membrane that faces the cytoplasm, including any protein embedded in, attached to, or peripherally associated with it.

Genes annotated directly (1):
- fcsA (fatty acyl-CoA synthetase): located in, IDA PMID:14629118

Identifier: GO:0010009
Synonyms: external leaflet of endosome membrane; external side of endosome membrane
Parent terms: is a cytoplasmic side of membrane; part of endosome membrane
